Disease: severe combined immunodeficiency 104
Species: Caenorhabditis elegans
Database: Alliance of Genome Resources disease annotations
Description: A severe combined immunodeficiency that is characterized by the onset of recurrent infections in early infancy and that has material basis in homozygous or compound heterozygous mutation in the interleukin-7 receptor gene (IL7R) on chromosome 5p13.
Identifier: DOID:0090014
Synonyms: autosomal recessive T cell-negative, B-cell negative, NK cell-positive SCID; autosomal recessive T cell-negative, B-cell positive, NK cell-positive SCID; IL-7R; IMD104; immunodeficiency 104; interleukin-7 receptor alpha deficiency
Parent terms: is a autosomal recessive disease; is a severe combined immunodeficiency
Evidence codes: IEA electronic annotation

Associated genes (1):
- cor-1 (Coronin-like protein cor-1): implicated via orthology, IEA based on Coro1a (Mmu)
